microRNA set: N-terminal peptidyl-glutamine acetylation (GO:0017192)
Species: Homo sapiens
Database: miEAA, GO Annotations indirect mature

microRNAs (35):
hsa-miR-1255a, hsa-miR-550b-3p, hsa-miR-4714-5p, hsa-miR-4500, hsa-miR-940, hsa-miR-514a-5p, hsa-miR-1207-5p, hsa-miR-513a-5p, hsa-miR-192-5p, hsa-miR-6893-5p, hsa-miR-200c-5p, hsa-miR-578, hsa-miR-1304-5p, hsa-miR-193a-5p, hsa-miR-4458, hsa-miR-98-5p, hsa-miR-550a-3p, hsa-let-7b-5p, hsa-let-7a-5p, hsa-miR-526b-5p, hsa-let-7g-5p, hsa-miR-4763-3p, hsa-miR-215-5p, hsa-let-7c-5p, hsa-miR-1255b-5p,
hsa-miR-1182, hsa-let-7d-5p, hsa-let-7e-5p, hsa-miR-1827, hsa-let-7f-5p, hsa-miR-3664-5p, hsa-miR-6808-5p, hsa-miR-202-3p, hsa-let-7i-5p, hsa-miR-6765-5p
